# GO0004594 pantothenate kinase activity

Organism: Homo sapiens
Source: miEAA, miRWalk GO mature

microRNAs (13):
hsa-miR-877-3p, hsa-miR-106b-5p, hsa-miR-23b-3p, hsa-miR-320a-3p, hsa-miR-615-3p, hsa-miR-1226-3p, hsa-miR-10a-5p, hsa-miR-221-3p, hsa-miR-497-5p, hsa-miR-92a-3p, hsa-miR-100-5p, hsa-miR-26b-5p, hsa-miR-222-3p
